ATOH1 (atonal bHLH transcription factor 1)
Homo sapiens, ChEA3 tissue library, skin

Content: genes co-expressed with the factor in samples of this tissue

Co-expressed genes (300):
USH2A, CTD-2012B7.1, HEPACAM2, RP5-875O13.7, UNCX, RP4-669B10.6, SEZ6L, ATP2B3, CCER2, KRT20, LHX3, NHLH1, CNTN2, MYO15A, ESRRG, USH1C, DACH1, GABRD, KCNH7, RBFOX1, SYN2, TMEM74, SLC6A3, POU4F3, UBE2MP1,
TAC3, CPLX2, CRYBA2, KCND2, C1QL2, CNR1, NRXN1, RP11-365D9.1, KCNH6, ANP32CP, ENTPD8, RP6-60B16.1, LINC03052, TRAV40, VN1R76P, TMEM132E, RP1-57E3.1, RP5-1033H2.1, RP11-566K19.9, MARK2P10, GRXCR1, VDAC2P4, CTC-523E23.10, SCGN, GSG1L2,
ODF1, PRAMEF18, CTD-2151A2.2, RP11-718L23.1, SLC25A15P3, INSM1, OR13C3, NEUROD6, GKN3P, FRG2EP, CTD-2525I3.8, RLIMP2, H2AB2, IL2, RP11-486E2.1, RP3-400B16.2, RP11-326L9.2, GTF3AP1, RP11-424M22.1, TMBIM7P, RP11-788M5.3, PSMA8, CBFA2T3, AC114783.1, PPP3R2,
GFI1, SLIT1, MTCO1P31, KRABD5P1, NXF5, RP11-335L23.2, RP11-528A10.1, RP11-121C6.4, SYT13, CELA2B, TMEM25, HPCA, SPTBN4, GPR88, RP11-248E9.7, KCTD9P6, CIMIP2C, CH507-42P11.1, SRRM5, TP73, AC009487.6, RPL12P9, CTB-88F18.4, RP3-450M14.1, CDH23,
RPF2P1, HIGD1AP5, RP11-780M14.1, SETP22, OTOF, RP11-93O17.1, MS4A12, MED15P6, OLIG3, AF228730.13, GM2AP1, REXO1L8P, STK25P1, GPR6, AKAIN1, SALL4P7, IQSEC3, RP11-101E5.7, SPPL2B, AC097533.1, RP11-420O16.2, IGLCOR22-2, VN1R34P, LRTM2, RCC2P5,
CTD-3187F8.12, MTATP6P20, MTND1P28, DCX, PCP4, CPLX3, RP11-550A18.1, ADAM11, GRAMD4P1, SLC25A1P1, XKR7, RP11-478B11.2, IGBP1P1, CD5L, RP11-272P10.3, RP11-183E9.2, TRBV25OR9-2, SYT9, CICP26, CFAP251, RCC2P3, RP11-49P4.7, GPR156, CTC-338M12.13, GRIN3A,
CCNL1, NEXMIF, IMPDH1P11, NSG2, GEMIN8P3, TRBV24OR9-2, DUSP5P2, TRIM74, CTD-2049O17.1, KRTAP10-13P, SPIC, AVIL, RXFP3, DPP10, COX7A2P1, ABBA01000934.1, CTD-2033D24.2, SLC4A1, ELAVL4, CACNA1B, KRT18P33, KCNH2, PITPNM2, CLEC18C, ASNSP6,
AC078899.3, RPL5P16, CXXC4, CDKAL1, RP11-514O12.4, HS6ST1P1, ERVFRD-3, RP11-3M1.3, GRIN1, ATP2B2, FEM1A, SLC25A38P1, RP11-312J18.5, INSRR, GCGR, SALL3, DNTT, NEFL, RP4-785G19.2, RP11-667M19.5, TSNAX-DISC1, AC004381.8, ISLR2, PDIA2, TMEM179,
WBP1, NKX2-2, RP11-671E7.1, PKIB, KCNT1, GON4L, ASB15, CATSPER4, FCGR2A, RBMX, MTND3P10, ILF2P2, ABHD17AP3, CD300C, AC010900.2, ACTL6B, GCNT1P2, GNAO1, RIMBP2, ISL1, C10orf120, KIF19, MAP7D2, TPSG1, ISX,
RP11-352B15.5, LINGO2, GUSBP8, RAP1GAP, RP11-147B8.1, DPY19L2P1, TLX3, GFY, C2orf78, EZH2P1, CBX3P9, ELAVL2, CTC-490E21.12, CBFA2T2, ONECUT2, ASXL3, MKI67P1, LACTBL1, GNL3, RP11-274B18.3, HNRNPA1P55, LONRF2, CHRNB2, RP11-540B6.3, FOXJ1,
SLC35D3, UBAP2, FMO8P, CCAR1, CHRNA3, SINHCAFP1, ELOA3BP, REPS1, PIEZO2, UNC93B6, PRR18, PCBP3, CA15P2, FOXN4, XPOTP1, RP11-112J1.3, GUCY1A2, PTENP1, SKOR1, API5P1, CTC-447K7.1, MYO3A, KCNA6, PABPC1P7, CICP5,
AC009065.1, LRRC38, SLITRK1, RP11-219G10.1, POU4F2, MTCL3, SEMA3E, YBX2P1, HES6, UNC79, ZDBF2, MGAT3, AC110299.5, RP11-4M23.4, IGSF21, VWA5B2, SLC26A7, KRT18P22, CDK5R2, SEZ6, KCNC1, RP11-392E22.5, NOS1AP, DDX39B, RP11-289I10.2
